# Nucleotide excision repair in xeroderma pigmentosum

Organism: Homo sapiens
Source: Harmonizome dataset WikiPathways Pathways 2024
Set type: pathway
Association: protein-pathway associations from curated pathways
Measurement: association by literature curation

Genes (75):
RAD23A, ERCC3, POLE4, XAB2, PCNA, MNAT1, RAD18, RFC2, RPA3, H3-3A, GTF2H1, CETN2, POLD3, UVSSA, ERCC4, H4C12, H4C3, XRCC1, H4C9, RPA1, CUL4B, GTF2H5, ERCC1, RBX1, RAD23B,
H4C11, POLE3, POLE2, RFC4, DDB2, XPA, H4C8, POLD1, DDB1, H4C13, BRCA1, HMGN1, RFC1, POLE, USP7, SLX4, ERCC8, CDK7, H4C14, H4C16, CUL4A, H4C2, H2AC6, POLD4, H4C5,
GTF2H2, POLH, H3-3B, H4C1, RFC3, POLD2, RFC5, XPC, CCNH, PARP1, GTF2H4, ERCC6, H4C4, POLK, LIG3, ERCC2, CHD1L, LIG1, GTF2H3, GPS1, SLX4IP, GTF2H2C, H4C15, RPA2, H4C6

Link: https://www.wikipathways.org/pathways/WP5114.html
